Organism: Homo sapiens
Source: ChEA3 tissue library, liver
Content: genes co-expressed with the factor in samples of this tissue

Co-expressed genes (300):
DHRS2, KLHL14, TEX19, AC018463.5, EPOP, EIF4EBP2P1, AP000351.13, RAD1P1, SNX5, HOXD4, FAM181A, SOX9, SP5, SPMIP9, TAS1R1, TSPY5P, TLX2, C20orf204, ETV4, SLC4A11, SBK2, KB-1125A3.13, GPHA2, AC009336.19, PYCR1,
RP13-395E19.2, CYP2W1, CACNA2D4, TMEM278, AIFM3, CRLF1, KB-1125A3.14, RP11-241F15.7, CHCHD2P1, HEY1, IMPDH1P4, MAMSTR, RP11-179H18.5, SOX12, RP11-146E13.5, SCN1A, ISL2, RP11-344E13.1, EML4, RP11-356I18.1, POU4F1, ATXN3L, CDK2AP2P3, DUX4L32, RP11-496I2.5,
PYDC2, NR5A1, ISM2, PRPF6, NDUFS5P2, NALF2, RALY, SEPTIN9, GALR2, ZNF444P1, DNAH17, CRH, CABIN1, CCL20, CPNE1, HMX2, CTD-2542C24.14, S100A1, RP11-1348G14.7, OR4C16, ELF5, SLC22A31, SLC12A3, LGALS7B, HOXD3,
TMEM59L, LCN15, RCOR2, MADCAM1, RPS24P17, DGKK, SSTR5, CDR2, PLK1, MYOM3, SPHK1, IGLVIVOR22-1, ATIC, AC009299.5, RMI2, OTX1, GMPR2, TMEM181, RP11-601H16.1, CTD-2593A12.2, RP11-598D12.5, LACTBL1, CH17-333M13.1, CASKIN1, ANO7,
CTD-2410N18.5, CCDC116, CPSF4L, FDXR, DQX1, GPR119, UBE2V1P3, FARP1, FOXRED2, MRPS36P2, FOXK2, LGR5, EIF3C, PKD1P5, BPIFB2, FOXQ1, AP000350.8, ALDH18A1, TMEM221, CNP, PTCHD4, LDLRAD1, COL9A3, ASPSCR1, SNRPB,
SEMA6B, NOB1, RP11-277E18.2, NSMF, PLCXD1, MAST1, POLR3E, HMGA2, CTD-2593A12.3, SMYD5, ZNF890P, AC104057.1, MNX1, RELN, AP000350.7, KLF2P1, CTD-2060C23.1, AURKA, THAP4, SLC6A8, AEN, TRAF6P1, KRTAP3-1, CEP131, SNX18P12,
RP11-1281K21.1, GDPD5, PAQR8, KRT23, DOK6, SLC25A6, RP11-23J9.3, OR6C70, TRPC4AP, C1QTNF8, EEF1E1P1, SAPCD2, PRR35, CYB5B, IPO4, FERMT1, PPM1H, RP11-424C20.2, STK25, RPSAP46, LMNB2, SSC4D, EIF2S3B, RAVER1, RSL1D1,
TRIM71, TBC1D4, DDX27, PPM1G, CARM1, VN1R108P, PHYHIPL, KISS1R, CARD9, RP11-262H14.5, ZCCHC3, EFNA2, CYCSP6, VIL1, RP11-296A16.1, SLC16A3, CDT1, MYBPHL, MPHOSPH10, FAM43B, TEAD4, TFB1M, UBFD1, AC005943.2, NAALADL1,
STK32C, MRGBP, TGIF2, OLA1, MAP4K4, OSBPL9P3, TMEM121, CTB-50L17.10, NPM2, SEMA3B, AC008694.2, GORASP2, NUCLEOLIN, AC067940.1, PPP4C, SLC6A10P, ZNRF3, TCFL5, PLAGL2, SPATA2, SMPD4, CDIP1, TOX3, STAU1, CSNK1G2,
CTNNBIP1, OXA1L, ARFGAP1, IL17B, AIFM2, DLX6, MAPK3, ARID3A, FGFR4, PRMT1, SLC30A3, NT5DC2, ETV5, TMEM201, PTPRN2, PSMB5, ARSI, EIPR1, DKK1, SLC39A4, USP7, CCT7, ADRA2C, GSPT1, TMEM198,
GFRA4, MAP7D2, TOMM20, WRNIP1, CCDC86, RP11-328P23.3, TTYH3, PEG3, LRRC59, ACD, TFPI, ERCC2, DNAJC5G, VARS1, RPS2, RP11-1212A22.1, CHPF, RP11-829H16.1, KREMEN2, MAPRE1, BPIFB6, SRY, CTD-2085J24.5, LA16C-60H5.7, IGF2BP1,
PRMT5, KATNB1, EEF1B2, CCT4, RP11-45D17.1, ZBTB12, CMIP, E2F1, TP53TG3GP, CAMK2N1, NLE1, NPM3, RP4-595K12.2, COX7BP1, TAF4, PEG10, RP11-241F15.9, MCM3, BMP4, TTLL4, POLR3D, RNF208, TGFBR2, AHCY, DHX33

Transcription factor: HOXD1 (homeobox D1)
